Relations of Homo sapiens FZD1 in curated interaction databases, through Pathway Commons

FZD1 interacts with ATF2 (BIND) [PMID 15546613]; ATP5F1B (IntAct/BioGRID) [PMID 26496610]; DERL2 (IntAct/BioGRID) [PMID 26496610]; DLG2 (HPRD) [PMID 12067714]; DLG4 (BioGRID/HPRD) [PMID 12067714]; E2F1 (BIND) [PMID 11799067]; E2F4 (BIND) [PMID 11799067, 15525513, 15782160]; FLI1 (BIND) [PMID 15735734]; GCM1 (BIND) [PMID 15864327]; GOLGA2 (IntAct/BioGRID) [PMID 26496610]; GSK3B (BioGRID) [PMID 22939629]; HNF4A (BIND) [PMID 14988562]; JUN (BIND) [PMID 15546613]; KMT2A (BIND) [PMID 15960974]; MKRN2 (BioGRID) [PMID 32460013]; POLR2A (BIND) [PMID 15899964]; RBL2 (BIND) [PMID 15525513]; RBM26 (IntAct/BioGRID) [PMID 26496610]; SCGB1C1 (BioGRID) [PMID 33961781]; SIM2 (BIND) [PMID 11782478]; SUZ12 (BIND) [PMID 15225548]; TAF1 (BIND) [PMID 15899964]; TOP3B (BioGRID) [PMID 35748872]; UPK1A (IntAct/BioGRID) [PMID 28514442]; WNT2 (HPRD) [PMID 10557084].
FZD1 interacts with WNT3 (HPRD) [PMID 10557084]; WNT3A (BioGRID/HPRD) [PMID 10557084, 14739301]; WNT5A (BioGRID/HPRD) [PMID 10557084].